# gga-miR-6602-5p

Organism: Gallus gallus
Source: miRDB v6.0
Method: targets predicted by MirTarget, scored from 50 to 100; a score above 80 is most likely real

Predicted targets, score 80 to 90 (24):
GRIA1, TRIM2, LOC428714, PRKD1, MFNG, RAB11AL, DOT1L, AQP3, PTPRE, SLC17A5, HEATR5B, RXRA, CLUL1, CAND1, CEP128, ONECUT2, MEF2A, GREM2, ZNF341, RNF38, DGKD, LSM1, MAP3K7CL, IP6K2

Predicted targets, score 90 to 100 (4):
AK3, CUL3, NHLH1, PRICKLE1

Transcript models since retired from RefSeq, score 80 or more (20):
- XM_015287746
- XM_015283108
- XM_015291426
- XM_015284514
- XM_015292238
- XM_015279814
- XM_015285552
- XM_015289044
- XM_015299571
- XM_015289041
- XM_015287748
- XM_015285272
- XM_015298359
- XM_004938375
- XM_015289042
- XM_015283954
- XM_004945962
- XM_015280480
- XM_015299566
- XM_015291427
